Organism: Mus musculus
Source: miEAA, miRPathDB GO Biological process mature

microRNAs (13):
mmu-miR-135a-5p mmu-miR-135b-5p mmu-miR-23a-3p mmu-miR-23b-3p mmu-miR-34c-5p mmu-miR-449a-5p mmu-miR-449b mmu-miR-449c-5p mmu-miR-503-5p mmu-miR-511-5p mmu-miR-532-5p mmu-miR-582-5p mmu-miR-664-3p

microRNA set: positive regulation of intracellular estrogen receptor signaling pathway
